GPR107 (Homo sapiens): relations recorded in MSigDB transcription factor motif sets

GPR107 has its expression controlled by ELF2; ETS1; ETS2; FOXJ2; MECOM; SPI1.